all-trans-retinol dehydrogenase (NADP+) activity
Bos taurus, Gene Ontology annotations

Catalysis of the reaction: all-trans-retinol + NADP+ = all-trans-retinal + NADPH + H+.

Identifier: GO:0052650
Synonyms: NADP-retinol dehydrogenase activity
Parent terms: is a alcohol dehydrogenase (NADP+) activity
Aspect: molecular function
Evidence codes: EXP inferred from experiment; IEA electronic annotation; ISS sequence or structural similarity; TAS traceable author statement

Genes annotated directly (4):
- DHRS7 (dehydrogenase/reductase 7): enables, IEA
- RDH10 (retinol dehydrogenase 10): enables, IEA
- RDH13 (retinol dehydrogenase 13): enables, IEA
- RDH8 (retinol dehydrogenase 8): enables, EXP PMID:10753906; TAS; IEA

Genes annotated directly: enables, IEA; ISS (6):
- RDH11 (retinol dehydrogenase 11)
- RDH12 (retinol dehydrogenase 12)
- DHRS4 (dehydrogenase/reductase 4)
- DHRS3 (dehydrogenase/reductase 3)
- AKR1B1 (aldo-keto reductase family 1, member B1 (aldose reductase))
- RDH14 (retinol dehydrogenase 14)
